GO term: regulation of transcription by RNA polymerase III
Species: Saccharomyces cerevisiae S288C
Database: Gene Ontology annotations
Description: Any process that modulates the frequency, rate or extent of transcription mediated by RNA ploymerase III.
Identifier: GO:0006359
Synonyms: regulation of transcription from Pol III promoter; regulation of transcription from RNA polymerase III promoter
Parent terms: is a regulation of DNA-templated transcription
Regulates: regulates transcription by RNA polymerase III
Child terms with annotated genes: negative regulation of transcription by RNA polymerase III (5); positive regulation of transcription by RNA polymerase III (4)
Aspect: biological process
Evidence codes: IBA biological aspect of ancestor; IDA direct assay; IEA electronic annotation

Genes annotated directly (4):
- CKA1 (casein kinase 2 catalytic subunit CKA1): involved in, IDA PMID:11551505; IEA
- CKA2 (casein kinase 2 catalytic subunit CKA2): involved in, IDA PMID:11551505; IEA
- CKB1 (casein kinase 2 regulatory subunit CKB1): involved in, IDA PMID:11551505; IBA; IEA
- CKB2 (casein kinase 2 regulatory subunit CKB2): involved in, IDA PMID:11551505; IBA; IEA

Further genes annotated to more specific terms (9):
BDP1, HIR1, HIR2, KNS1, MAF1, NAB2, NCB2, SCH9, SUB1
